Organism: Rattus norvegicus
Source: Reactome, Enrichment Map gene sets
Note: members projected from human orthologs

Genes (2):
Hcar1 Hcar2

Pathway: Hydroxycarboxylic acid-binding receptors
Identifier: 10185605
